pyrimidine dimer repair by nucleotide-excision repair
Homo sapiens, miEAA, miRPathDB GO Biological process mature

microRNAs (1):
- hsa-miR-548at-5p
